# STAT2

Organism: Homo sapiens
Source: Harmonizome dataset Pathway Commons Protein-Protein Interactions
Set type: interacting protein
Association: protein-protein associations from low-throughput or high-throughput protein-protein interaction data
Measurement: association by data aggregation

signal transducer and activator of transcription 2, 113kDa. The protein encoded by this gene is a member of the STAT protein family. In response to cytokines and growth factors, STAT family members are phosphorylated by the receptor associated kinases, and then form homo- or heterodimers that translocate to the cell nucleus where they act as transcription activators. In response to interferon (IFN), this protein forms a complex with STAT1 and IFN regulatory factor family protein p48 (ISGF3G), in which this protein acts as a transactivator, but lacks the ability to bind DNA directly. Transcription adaptor P300/CBP (EP300/CREBBP) has been shown to interact specifically with this protein, which is thought to be involved in the process of blocking IFN-alpha response by adenovirus. Multiple transcript variants encoding different isoforms have been found for this gene. [provided by RefSeq, Mar 2010] (NCBI Entrez Gene Database, 6773)

Genes (532):
LCK, PRKCI, RPL4, CSE1L, UFL1, SMC3, TMED2, TIMM10, GCN1, DHRS7B, GLUD1, UQCRC2, ERP44, LAMP1, DAD1, SLC25A4, RPL18, RPS14, RPL29, DNAJC11, HSP90AA1, SMC4, PSMC2, SMARCE1, TOMM22,
IRAK1, HM13, ZMPSTE24, FKBP8, PCNA, TIMM23, BAG2, EBI3, RPL19, SEC22B, EIF3I, PFN1, AIFM1, HNRNPDL, H2AC14, RPS28, DEFA4, TCP1, CHCHD6, RPSA, RAD23A, BAX, THOC2, SACM1L, NUP205,
CCDC85C, SNRPF, HAX1, RPL31, AFG3L2, CYB5R3, MAGED2, HADHA, IGLC2, XRCC5, XPO1, RAB5C, MAPK1, SLC2A1, SLC25A11, EMD, HNRNPAB, ANXA1, CYB5B, SLC25A33, NUP93, SYNGR1, COPA, STUB1, FUS,
HNRNPK, MAPK8, LTF, RHBDD2, RARS1, TM9SF2, SLC25A19, CXCL12, DNAJC7, NDUFAF3, EPRS1, RPL7, SLC25A22, IPO7, PRKCQ, HRAS, SLC16A1, IGHG2, TMX1, CCDC124, RANBP9, DNAJA2, LMAN1, NDUFA13, RBBP4,
PPP2R1B, AKT3, SYNJ2BP, UBE2S, TECR, CPT2, HNRNPH2, SOCS1, PTRH2, VDAC1, SSR4, IGLC1, CCDC47, COX5A, ATP5F1A, IL27, FOXK1, TNPO2, ABHD12, DNAJB1, SF3B3, CHCHD3, H2BC7, RUVBL2, HNRNPM,
SLC39A7, MAPK6, MTHFD2, KPNB1, VIM, S100A11, TARS2, STAT3, TUBB2A, BZW1, RPL17, GAPDH, SLC37A4, ATP5PB, RAB11A, ATP5MG, CAD, VDAC2, OSBPL8, HNRNPD, GTF3C5, RPL24, DDB1, H2AC6, TUBA1C,
YWHAZ, TMED10, RPL23, ATP5MK, RANBP1, JAK1, TIMMDC1, AUP1, UBE2C, HNRNPF, PPP2CB, TIMM13, IARS1, RPS6, MAPK3, PRKD3, KPNA3, RPL35, PPP2R5E, EEF1B2, TUBA1B, PHB1, YWHAB, CREBBP, PRKCH,
IRF9, NHS, SDF4, ERLIN2, SLC25A5, FAM162A, PRKCB, RPS3A, TRIM28, TRAFD1, DHCR7, GTF3C3, HSPA5, FANCI, HNRNPH1, PRKCA, PI4KA, CCT5, SKP1, LMAN2, XRCC6, H2AC25, TUBB2B, STOML2, RPL6,
CCT2, SCAMP3, SLC3A2, RPL15, ALG1, HSPA4, H2AC12, SPTLC1, ATP5F1C, H2AC4, ATP2A2, SERBP1, TNS2, MGME1, EIF4A1, PTPN6, H2AC7, PRPF8, RPL21, ECPAS, CCT6A, GID8, COX4I1, DEFA3, HSPBP1,
PSMC5, NOMO3, TTC1, PGRMC2, UBC, ATXN10, MICOS13, TIMM50, HSPH1, H2BC14, FANCD2, SLC25A13, SMARCC1, RPL5, XPO5, MARS1, ATP1B3, NRAS, RPL12, GAA, PTPN1, HADHB, UBR4, BCAP31, PPP2R5D,
NIPSNAP1, DPM1, TUBA1A, M6PR, PGRMC1, TRAP1, PRTN3, TXN, RPL27, FNTA, STT3A, SOCS3, SSR1, MED14, H2AJ, RPL26, MMS19, CLPP, SMARCA4, GIGYF1, TUBB, PRKD1, GATAD2A, DMBT1, PRKCG,
MTA2, TMPO, PPP2R5A, RPLP1, PPP2R5C, H2BC12, TUBB3, KPNA2, STAT1, AKT1, TMEM109, RPS27, CXCR4, KPNA4, H1-1, STIP1, FAR1, PPP6C, MBD3, ATP5F1D, IL6ST, PRKDC, C3, RAB1B, ADRM1,
IGKC, SV2A, RAB10, AKT2, RAB14, SLC25A21, ATP5PO, PSMD3, HSD17B12, ATP5PF, NDUFAF4, SLC7A5, FAM186B, HSPB1, RPLP2, IWS1, PIP, PHGDH, KDELR2, IGHG1, RPL13, SCO2, SSR3, AP1G1, GCDH,
BSG, ELAVL1, ASPH, CEPT1, PSMD6, POLDIP2, RFC3, H2AC13, KRTCAP2, HSPA1L, JAK3, MTA1, EP300, CCT7, CHP1, VAPA, TMEM205, EEF2, ATP5MF, COX6C, PRKCE, PELO, EEF1G, PCBP1, OSGEP,
SDHA, ELANE, TUBB4A, NEFH, VAT1, FAF2, RPL22, SEC61A1, CCT4, YBX1, NDUFA8, DEFA1, ESYT2, POLR2H, RAB7A, CLPX, IFIH1, RAB21, CCT3, NDUFA5, RPN1, GANAB, FOXK2, LETM1, UQCRC1,
H2BC5, ACTB, LYPLAL1, RCAN1, PNKD, EPHX1, SRPRB, DDX6, SLC25A10, MAD2L1, DNAJA1, EIF3B, SLC25A6, DDOST, IGLC6, MLLT11, HSPA6, RPS4X, CFL1, RPL8, MAGED1, SEC61B, CALM1, HIGD1A, IRS4,
ARL8A, IFNAR2, MAPK15, COPB1, TNPO3, DHRS7, PRKCZ, COPG2, TUBB6, ATXN2L, MAIP1, SLC1A5, HUWE1, IFNAR1, NUCLEOLIN, SFXN1, SLC25A1, YWHAE, LARS1, PPP2R1A, HNRNPA2B1, VCP, XPOT, C1QBP, H4C6,
COX17, LYZ, PPP2CA, CKB, CLPB, TYK2, NDUFS3, TAGLN2, TOMM70, CLTA, YWHAQ, ALYREF, COXFA4, H2AC19, MAPK7, H2BC18, PSMD2, PHB2, CHD4, CTSG, RAB6A, EIF2S1, HEATR1, RPL36, RPLP0,
NDUFS7, RBBP7, ELOC, DNAJA4, RUVBL1, HNRNPH3, RRAS, H1-6, RPN2, ARCN1, AURKB, AGK, GTF3C6, CLN6, JAK2, CBX3, SDF2L1, TP53, SLC25A18, IMMT, PCBP2, PRKD2, SMARCC2, PABPC1, PTPN11,
TAF1, H2AC20, LZTR1, DARS1, MRAS, VAMP3, HYOU1, LAGE3, HSP90AB1, RPS7, GTF3C1, CANX, USP7, H2BC15, CDIPT, PRKCD, CDC42EP1, EIF3H, ELOB, TFRC, SLC25A3, ATP1A1, IGHA1, H2BC9, LRPPRC,
SLC25A12, ST13, GNB3, TMEM33, HACD3, RRAS2, PARP1, RPL3, NAP1L1, ATP5PD, HDAC1, AKAP8L, TUBB4B, ACOT8, MPO, RFT1, PPP6R3, YWHAG, RPL23A, SRSF2, DNAJB11, WDR6, IMPDH2, HSPA4L, H2BC13,
RCN2, STAT6, MLF2, PCYOX1, ZNG1F, MAT2A, IL27RA

Link: http://www.ncbi.nlm.nih.gov/gene/6773
